congenital nervous system abnormality
Danio rerio, Alliance of Genome Resources disease annotations

Identifier: DOID:2490
Synonyms: congenital neurologic anomaly
Parent terms: is a physical disorder; is a nervous system disease
Child terms with annotated genes: lissencephaly (69); periventricular nodular heterotopia (6); anencephaly (17); neurodevelopmental disorder with structural brain abnormalities and craniofacial abnormalities (1); progressive microcephaly with simplified gyral pattern and cerebellar hypoplasia (1); subcortical band heterotopia (3); tubulinopathy (8); microcephaly (183); holoprosencephaly (30)
Evidence codes: IEA electronic annotation

Associated genes (1):
- eml1 (EMAP like 1): implicated via orthology, IEA based on Eml1 (Mmu)

Further genes annotated to more specific terms (300):
aars2 acta1a acta1b acta2 actb1 actb2 actc1b actc2 acte1 adarb1a adarb1b ankle2 arf1 arf2b arfgef2 arxa arxb asns aspm atp1a2a atr auts2a b3galnt2 b4gat1 blm
bub1 bub1ba bub1bb cars1 caska caskb ccdc32 cdk4 cdk5 cdk5r1a cdk5r2a cdk5r2b cdk5rap2 cdk6 cdon cecr2 cenatac cenpe cenpf cenpt cep135 cep152 cep55l cep57 cep85l
chkb cita ckap2l cnot1 col4a1 col4a2 copb1 copb2 cox7b cpap cradd crnkl1 crppa csnk1a1 csnk1da csnk1db csnk1e ctu2 cyp26a1 dag1 dclk2b dhx37 diaph2 dna2 dnmt3aa
dnmt3ab dohh dph1 dtymk dync1h1 dync1i2a dync1i2b efna5a efna5b eftud2 eif2s3 eif5a esco2 exoc7 fam20ca fam20cb fkrp fktn flna flvcr1 flvcr2a flvcr2b foxh1 gemin4 gli2a
gli2b gmppb gon4la gon4lb gtf3c3 hic1 hmgb3a hmgb3b ier3ip1 igf1 kat6a katnb1 kcna4 kif11 kif14 kif20ba kif20bb knl1 lamb1a lamb1b large1 lmnb1 lmnb2 lmo4b lmo4la
macf1a mad1l1 mad2l1 manf map1b mcph1 med17 meis2a meis2b mfsd2aa mfsd2ab mnta mntb msmo1 mtrr mycn nansa nansb nars1 ncapd2 ncapd3 ncaph nde1 ndel1a ndel1b
nedd4l nhej1 nos1 nos2a nos2b nosip nsd1a nsd1b nsdhl nsmce2 nuak2 nudc nup107 nup133 nup37 oclna oclnb odf2a osgep pafah1b1a pafah1b1b pcnt pdcd6ip pgap1 phc1
phgdh pidd1 pign plaa plch1 plekhg2 plk4 pnkp pomgnt1 pomgnt2 pomk pomt1 pomt2 ppil1 ppp1r15b prrx1a prrx1b prune1 psat1 psmb1 ptch1 ptpmt1 pus7 rab18a rab18b
rab3gap1 rab3gap2 rad50 rbbp8 reln rpgrip1l rpl10 rrp7a rttn rxylt1 sars1 sass6 shha shhb si:ch211-140l13.3 si:dkeyp-115e12.6 si:dkeyp-92c9.2 six3a six3b slc1a4 slc25a19 slc7a14a slc7a1a slc7a1b slc7a2
slc9a6a slc9a6b slf2 smc5 smpd4 snapin spop stag2a stag2b stambpa stambpb stil tbc1d20 tgif1 tmtc3 tmx2a tmx2b tp53bp2a tp53bp2b tp53rk tp73 tprkb trappc10 trappc14 trim36
trip13 trmt10a tti1 tuba1a tuba1b tuba2 tuba4l tuba5 tuba7l tuba8l2 tuba8l3 tuba8l4 tuba8l5 tubb2 tubb2b tubb4ba tubb4bb tubb4bl tubb5 tubgcp2 tubgcp4 tubgcp6 ube3b vps13a vps13c
wars1 wdfy3 wdr4 wdr62 wdr73 wdr75 wdr81 wls xrcc4 yipf5 yrdc ywhae1 ywhae2 zeb2a zeb2b zgc:175280 zgc:65894 zic1 zic2a zic2b zic3 zic4 zic5 zic6 znf335
